# positive regulation of synapse pruning

Organism: Rattus norvegicus
Source: Gene Ontology annotations
Aspect: biological process
Evidence codes: IEA electronic annotation; ISO sequence orthology

Any process that activates or increases the frequency, rate or extent of synapse pruning.

Genes annotated directly (1):
- Trem2 (triggering receptor expressed on myeloid cells 2): involved in, IEA; ISO

Identifier: GO:1905808
Synonyms: up regulation of synapse disassembly; up-regulation of synapse disassembly; upregulation of synapse disassembly
Parent terms: is a positive regulation of cellular component organization; is a regulation of synapse pruning
Regulates: positively regulates synapse pruning
